# establishment or maintenance of transmembrane electrochemical gradient

Organism: Sus scrofa
Source: Gene Ontology annotations
Aspect: biological process
Evidence codes: IC inferred by curator; IEA electronic annotation; NAS non-traceable author statement

The directed movement of ions to establish or maintain an electrochemical gradient across a membrane by means of some agent such as a transporter or pore.

Genes annotated directly (2):
- ATP1A1 (ATPase Na+/K+ transporting subunit alpha 1): involved in, IC (occurs in kidney outer medulla cell; occurs in renal medulla) PMID:18075585; NAS PMID:24688018; IEA
- ATP1B1 (ATPase Na+/K+ transporting subunit beta 1): involved in, IC (occurs in kidney outer medulla cell; occurs in renal medulla) PMID:18075585; NAS PMID:24688018

Genes annotated directly: involved in, IEA (4):
- BAX (BCL2 associated X, apoptosis regulator)
- ATP1A4 (ATPase Na+/K+ transporting subunit alpha 4)
- ATP12A (ATPase H+/K+ transporting non-gastric alpha2 subunit)
- ATP1A2 (ATPase Na+/K+ transporting subunit alpha 2)

Complexes and other annotated entities (1):
- Sodium:potassium-exchanging ATPase complex, FXYD2 variant: involved in, IC PMID:18075585; NAS PMID:24688018

Identifier: GO:0010248
Parent terms: is a monoatomic ion transmembrane transport
